Organism: Homo sapiens
Source: Probes & Drugs

Targets (8):
- MAPT (microtubule associated protein tau): biochemical pActivity 4.9
- HTT (huntingtin): biochemical pActivity 4.65
- HDAC6 (histone deacetylase 6): biochemical pActivity 6.69
- MEN1 (menin 1): biochemical pActivity 4.5
- MAPK1 (mitogen-activated protein kinase 1): biochemical pActivity 4.45
- RAB9A (RAB9A, member RAS oncogene family): biochemical pActivity 5.5
- FTL (ferritin light chain): biochemical pActivity 4.7
- KMT2A (lysine methyltransferase 2A): biochemical pActivity 4.5

Compound: STF-62247
